Organism: Homo sapiens
Source: Enrichr library Rummagene transcription factors
Set type: gene sets mined from supplementary tables of open-access papers
Resource: https://rummagene.com/

Genes (10):
CD74, EFNA1, GRK5, GSTP1, LTBP1, MAP4K2, RPS6KB2, SGK1, SRPK3, UCHL1

Gene set: PMC7479515-mmc8.xlsx-ST-RELA-variable-Unnamed 17 RELA
Study: PMC7479515
